Organism: Saccharomyces cerevisiae
Source: YeastEnrichr library GO Molecular Function 2018
Set type: genes annotated to a Gene Ontology molecular function

Genes (17):
- ATP1 (F1F0 ATP synthase subunit alpha)
- ATP14 (F1F0 ATP synthase subunit h)
- ATP15 (F1F0 ATP synthase subunit epsilon)
- ATP16 (F1F0 ATP synthase subunit delta)
- ATP17 (F1F0 ATP synthase subunit f)
- ATP18 (F1F0 ATP synthase subunit i)
- ATP19 (F1F0 ATP synthase subunit k)
- ATP2 (F1F0 ATP synthase subunit beta)
- ATP20 (F1F0 ATP synthase subunit g)
- ATP3 (F1F0 ATP synthase subunit gamma)
- ATP4 (F1F0 ATP synthase subunit 4)
- ATP5 (F1F0 ATP synthase subunit 5)
- ATP6 (F1F0 ATP synthase subunit a)
- ATP7 (F1F0 ATP synthase subunit d)
- ATP8 (F1F0 ATP synthase subunit 8)
- OLI1 (F0 ATP synthase subunit c)
- TIM11 (F1F0 ATP synthase subunit e)

Gene set: proton-transporting ATP synthase activity, rotational mechanism (GO:0046933)
